Macaca mulatta: curated Gene Ontology annotations (part 4 of 8)
Source: UniProt-GOA
Evidence codes: EXP inferred from experiment; IDA direct assay; IEP expression pattern; IMP mutant phenotype; IPI physical interaction; ISS sequence or structural similarity; NAS non-traceable author statement; TAS traceable author statement

glycoprotein biosynthetic process (biological process, GO:0009101)
- ST3GAL6: involved in, ISS

glycosaminoglycan catabolic process (biological process, GO:0006027)
- HYAL2: involved in, ISS

gonad development (biological process, GO:0008406)
- NR0B1: involved in, ISS

granulocyte chemotaxis (biological process, GO:0071621)
- CCL3: involved in, ISS
- ADGRE2: involved in, ISS

growth plate cartilage chondrocyte growth (biological process, GO:0003430)
- SOX9: involved in, ISS

hair follicle development (biological process, GO:0001942)
- TGFB2: involved in, ISS
- SOX9: involved in, ISS

heart contraction (biological process, GO:0060047)
- SOD1: involved in, ISS

heart development (biological process, GO:0007507)
- TGFBR1: involved in, ISS
- APLNR: involved in, ISS
- TGFB2: involved in, ISS
- CXADR: involved in, ISS
- RAMP2: involved in, ISS

heart morphogenesis (biological process, GO:0003007)
- TGFB2: involved in, ISS

heart valve development (biological process, GO:0003170)
- SOX9: involved in, ISS

heart valve morphogenesis (biological process, GO:0003179)
- SOX9: involved in, ISS

hematopoietic progenitor cell differentiation (biological process, GO:0002244)
- TGFB1: involved in, ISS

hematopoietic stem cell migration to bone marrow (biological process, GO:0097241)
- GAS6: involved in, ISS

hematopoietic stem cell proliferation (biological process, GO:0071425)
- ANG: involved in, ISS
- CD34: involved in, ISS

hemopoiesis (biological process, GO:0030097)
- FLCN: involved in, ISS
- CD34: involved in, ISS

heparan sulfate proteoglycan metabolic process (biological process, GO:0030201)
- SULF1: involved in, ISS

hepatocyte proliferation (biological process, GO:0072574)
- IL6: involved in, ISS

hepoxilin biosynthetic process (biological process, GO:0051122)
- GSTP1: involved in, ISS

heterochromatin formation (biological process, GO:0031507)
- HMGA2: involved in, ISS

heterophilic cell-cell adhesion (biological process, GO:0007157)
- CXADR: involved in, ISS

high-density lipoprotein particle assembly (biological process, GO:0034380)
- APOE: involved in, ISS

hindlimb morphogenesis (biological process, GO:0035137)
- TFAP2B: involved in, ISS

hippo signaling (biological process, GO:0035329)
- STK4: involved in, ISS

homeostasis of number of cells within a tissue (biological process, GO:0048873)
- F2R: involved in, ISS

homocysteine metabolic process (biological process, GO:0050667)
- DPEP1: involved in, ISS

homophilic cell-cell adhesion (biological process, GO:0007156)
- CDH17: involved in, ISS

homotypic cell-cell adhesion (biological process, GO:0034109)
- CXADR: involved in, ISS

hormone biosynthetic process (biological process, GO:0042446)
- CYP17A1: involved in, ISS

host-mediated activation of viral transcription (biological process, GO:0043923)
- HPN: involved in, ISS in interaction with taxon 10407

host-mediated suppression of symbiont invasion (biological process, GO:0046597)
- TRIM5: involved in, IDA PMID:18248090

host-mediated suppression of viral transcription (biological process, GO:0043922)
- HMGA2: involved in, ISS
- CCL3: involved in, ISS in interaction with taxon 11676

humoral immune response (biological process, GO:0006959)
- drb1: involved in, ISS

hyaluronan biosynthetic process (biological process, GO:0030213)
- HAS2 (Hyaluronan synthase 2): involved in, ISS

hyaluronan catabolic process (biological process, GO:0030214)
- TGFB1: involved in, ISS
- HYAL1: involved in, ISS
- HYAL2: involved in, ISS

hyaluronan metabolic process (biological process, GO:0030212)
- HYAL1: involved in, ISS

hydrogen peroxide biosynthetic process (biological process, GO:0050665)
- SOD1: involved in, ISS

immature B cell differentiation (biological process, GO:0002327)
- FNIP1: involved in, ISS

immune response (biological process, GO:0006955)
- drb1: involved in, ISS

immune response-activating cell surface receptor signaling pathway (biological process, GO:0002429)
- NCR3: involved in, ISS

immune response-regulating signaling pathway (biological process, GO:0002764)
- CTSH: involved in, ISS

in utero embryonic development (biological process, GO:0001701)
- FLCN: involved in, ISS

induction of positive chemotaxis (biological process, GO:0050930)
- CXCL8 (Interleukin-8): involved in, ISS

inflammatory response (biological process, GO:0006954)
- CCRL2: involved in, ISS
- CHI3L1: involved in, ISS
- AIF1: involved in, ISS
- HYAL1: involved in, ISS
- NLRP3: involved in, ISS
- CD40LG: involved in, ISS
- F2R: involved in, ISS
- CCL3: involved in, ISS

inflammatory response to antigenic stimulus (biological process, GO:0002437)
- HMGB2: involved in, ISS

inflammatory response to wounding (biological process, GO:0090594)
- CCR2: involved in, ISS

inhibitory synapse assembly (biological process, GO:1904862)
- GABRB2: involved in, ISS

innate immune response (biological process, GO:0045087)
- DEFB118: involved in, TAS PMID:10588992; involved in, ISS

inner ear development (biological process, GO:0048839)
- MSX1: involved in, ISS

innervation (biological process, GO:0060384)
- SULF1: involved in, ISS

insulin receptor signaling pathway (biological process, GO:0008286)
- INSR: involved in, ISS

interleukin-10-mediated signaling pathway (biological process, GO:0140105)
- IL10: involved in, ISS

interleukin-15-mediated signaling pathway (biological process, GO:0035723)
- IL15 (Interleukin-15): involved in, ISS

interleukin-6-mediated signaling pathway (biological process, GO:0070102)
- IL6: involved in, ISS

intermediate-density lipoprotein particle clearance (biological process, GO:0071831)
- APOE: involved in, ISS

intestinal absorption (biological process, GO:0050892)
- LEP: involved in, ISS

intestinal epithelial structure maintenance (biological process, GO:0060729)
- SOX9: involved in, ISS

intracellular calcium ion homeostasis (biological process, GO:0006874)
- CCL3: involved in, ISS
- CHRNA7: involved in, ISS

intracellular iron ion homeostasis (biological process, GO:0006879)
- SOD1: involved in, ISS
- MYC: involved in, ISS

intracellular monoatomic ion homeostasis (biological process, GO:0006873)
- RHCG: involved in, ISS
- RHAG: involved in, ISS
- O77608: involved in, ISS

intracellular pH elevation (biological process, GO:0051454)
- CFTR: involved in, ISS

intracellular protein localization (biological process, GO:0008104)
- AHI1: involved in, ISS
- NR0B1: involved in, ISS

intracellular receptor signaling pathway (biological process, GO:0030522)
- AR: involved in, ISS

intracellular signal transduction (biological process, GO:0035556)
- PPM1F: involved in, ISS
- TGFBR1: involved in, ISS
- FLCN: involved in, ISS
- HMGA2: involved in, ISS

intracellular triglyceride homeostasis (biological process, GO:0035356)
- FUNDC2: involved in, ISS

intrinsic apoptotic signaling pathway (biological process, GO:0097193)
- BAX: involved in, ISS
- MLLT11: involved in, ISS

intrinsic apoptotic signaling pathway in response to DNA damage (biological process, GO:0008630)
- BAX: involved in, ISS
- FNIP2: involved in, ISS
- CRIP1: involved in, ISS

keratinocyte differentiation (biological process, GO:0030216)
- MED1: involved in, ISS

kidney development (biological process, GO:0001822)
- SULF1: involved in, ISS
- TFAP2B: involved in, ISS
- MME: involved in, ISS

killing of cells of another organism (biological process, GO:0031640)
- DEFB118: involved in, ISS; involved in, ISS in interaction with taxon 83333

layer formation in cerebral cortex (biological process, GO:0021819)
- ADGRG1: involved in, ISS

learning (biological process, GO:0007612)
- DRD1: involved in, ISS

learning or memory (biological process, GO:0007611)
- EGFR: involved in, ISS
- BGLAP: involved in, ISS

lens development in camera-type eye (biological process, GO:0002088)
- MED1: involved in, ISS

leptin-mediated signaling pathway (biological process, GO:0033210)
- LEPR: involved in, ISS
- LEP: involved in, ISS

leukocyte chemotaxis (biological process, GO:0030595)
- PPIA: involved in, ISS

leukocyte proliferation (biological process, GO:0070661)
- F2RL1: involved in, ISS

leukocyte tethering or rolling (biological process, GO:0050901)
- SELL: involved in, ISS

leukotriene B4 catabolic process (biological process, GO:0036101)
- CYP4F11: involved in, ISS

limb joint morphogenesis (biological process, GO:0036022)
- SULF1: involved in, ISS

lipid metabolic process (biological process, GO:0006629)
- APOD: involved in, ISS

lipoprotein biosynthetic process (biological process, GO:0042158)
- APOE: involved in, ISS

liver regeneration (biological process, GO:0097421)
- IL6: involved in, ISS

locomotory behavior (biological process, GO:0007626)
- SOD1: involved in, ISS

long-chain fatty acid metabolic process (biological process, GO:0001676)
- CYP4F11: involved in, ISS

low-density lipoprotein particle clearance (biological process, GO:0034383)
- APM1: involved in, ISS

low-density lipoprotein particle receptor catabolic process (biological process, GO:0032802)
- PCSK9: involved in, ISS

lung development (biological process, GO:0030324)
- CHI3L1: involved in, ISS

lymph node development (biological process, GO:0048535)
- FADD: involved in, ISS
- RIPK3: involved in, ISS

lymphocyte chemotaxis (biological process, GO:0048247)
- CCL3: involved in, ISS

mRNA stabilization (biological process, GO:0048255)
- VIP: involved in, ISS

mRNA transcription by RNA polymerase II (biological process, GO:0042789)
- C5AR1: involved in, ISS
- MED1: involved in, ISS

macrophage chemotaxis (biological process, GO:0048246)
- CCL3: involved in, ISS

macrophage migration (biological process, GO:1905517)
- CCR2: involved in, ISS

maintenance of epithelial cell apical/basal polarity (biological process, GO:0045199)
- CRB2: involved in, ISS (occurs in germinal neuroepithelium)

male germ-line sex determination (biological process, GO:0019100)
- SOX9: involved in, ISS

male gonad development (biological process, GO:0008584)
- SOX9: involved in, ISS
- NR0B1: involved in, ISS

mast cell activation (biological process, GO:0045576)
- MRGPRX2: involved in, ISS

mast cell degranulation (biological process, GO:0043303)
- MRGPRX2: involved in, ISS

maternal behavior (biological process, GO:0042711)
- OXTR: involved in, ISS

mature conventional dendritic cell differentiation (biological process, GO:0097029)
- F2RL1: involved in, ISS

megakaryocyte development (biological process, GO:0035855)
- MED1: involved in, ISS

meiotic spindle organization (biological process, GO:0000212)
- MOS: involved in, ISS (happens during female meiosis II)

melanin biosynthetic process (biological process, GO:0042438)
- ASIP: involved in, ISS

melanosome organization (biological process, GO:0032438)
- APOE: involved in, ISS

melatonin biosynthetic process (biological process, GO:0030187)
- AANAT: involved in, ISS
- ASMT (Acetylserotonin O-methyltransferase): involved in, ISS

membrane depolarization (biological process, GO:0051899)
- SLC6A4: involved in, ISS

membrane hyperpolarization (biological process, GO:0060081)
- CFTR: involved in, ISS

membrane protein proteolysis (biological process, GO:0033619)
- LOC719235: involved in, ISS
- CTSH: involved in, ISS

memory (biological process, GO:0007613)
- DRD1: involved in, ISS

mesangial cell-matrix adhesion (biological process, GO:0035759)
- CD34: involved in, ISS

mesenchymal cell differentiation (biological process, GO:0048762)
- TGFBR1: involved in, ISS
- HMGA2: involved in, ISS

mesenchyme migration (biological process, GO:0090131)
- ACTG2: involved in, ISS
- ACTA2: involved in, ISS
- ACTC1: involved in, ISS

mesoderm formation (biological process, GO:0001707)
- CRB2: involved in, ISS

mesodermal cell differentiation (biological process, GO:0048333)
- HMGA2: involved in, ISS

mesodermal-endodermal cell signaling (biological process, GO:0003131)
- HMGA2: involved in, ISS

metanephric mesenchymal cell differentiation (biological process, GO:0072162)
- STAT1: involved in, ISS

metanephric mesenchymal cell proliferation involved in metanephros development (biological process, GO:0072136)
- STAT1: involved in, ISS

metanephric nephron tubule formation (biological process, GO:0072289)
- SOX9: involved in, ISS

metanephros development (biological process, GO:0001656)
- CTSH: involved in, ISS

methylglyoxal biosynthetic process (biological process, GO:0019242)
- TPI1: involved in, ISS

microtubule bundle formation (biological process, GO:0001578)
- GAS2L2: involved in, ISS
- GAS2L1: involved in, ISS

milk ejection reflex (biological process, GO:0060156)
- OXTR: involved in, ISS

mitochondrial fission (biological process, GO:0000266)
- DNM1L: involved in, ISS

mitochondrial fragmentation involved in apoptotic process (biological process, GO:0043653)
- BAX: involved in, ISS

mitochondrial fusion (biological process, GO:0008053)
- BAX: involved in, ISS

mitochondrial tRNA methylation (biological process, GO:0070901)
- TRMT5: involved in, ISS

mitochondrion organization (biological process, GO:0007005)
- CXADR: involved in, ISS

mitotic G1 DNA damage checkpoint signaling (biological process, GO:0031571)
- CCND1: involved in, ISS

monocyte activation (biological process, GO:0042117)
- HYAL2: involved in, ISS

monocyte chemotaxis (biological process, GO:0002548)
- CCL3: involved in, ISS

monocyte extravasation (biological process, GO:0035696)
- CCR2: involved in, ISS

morphogenesis of a branching epithelium (biological process, GO:0061138)
- SOX9: involved in, ISS

multicellular organismal-level water homeostasis (biological process, GO:0050891)
- CFTR: involved in, ISS

muscle cell cellular homeostasis (biological process, GO:0046716)
- SOD1: involved in, ISS

myeloid cell homeostasis (biological process, GO:0002262)
- SOD1: involved in, ISS

myoblast migration involved in skeletal muscle regeneration (biological process, GO:0014839)
- MSTN: involved in, ISS

natural killer cell activation (biological process, GO:0030101)
- NCR3: involved in, ISS
- FCGR3A: involved in, ISS

natural killer cell degranulation (biological process, GO:0043320)
- FCGR3A: involved in, ISS

natural killer cell mediated cytotoxicity (biological process, GO:0042267)
- FCGR3A: involved in, ISS

necroptotic process (biological process, GO:0070266)
- MLKL (Mixed lineage kinase domain-like protein): involved in, ISS
- RIPK1: involved in, ISS
- RIPK3: involved in, ISS

necroptotic signaling pathway (biological process, GO:0097527)
- RIPK1: involved in, ISS
- TNF (Tumor necrosis factor): involved in, ISS

negative regulation of B cell proliferation (biological process, GO:0030889)
- IL10: involved in, ISS

negative regulation of BMP signaling pathway (biological process, GO:0030514)
- GREM1 (Gremlin-1): involved in, ISS

negative regulation of CD8-positive, alpha-beta T cell activation (biological process, GO:2001186)
- LILRB1: involved in, ISS

negative regulation of D-glucose import across plasma membrane (biological process, GO:0046325)
- LEP: involved in, ISS

negative regulation of DNA binding (biological process, GO:0043392)
- HMGA2: involved in, ISS

negative regulation of DNA-templated transcription (biological process, GO:0045892)
- PPM1F: involved in, ISS
- TFAP2B: involved in, ISS
- TGFB1: involved in, ISS
- PML: involved in, ISS
- SOX9: involved in, ISS
- NKX3-1: involved in, ISS
- HMGA2: involved in, ISS
- NR0B1: involved in, ISS
- GAS6: involved in, ISS
- TP53: involved in, ISS

negative regulation of ERK1 and ERK2 cascade (biological process, GO:0070373)
- FLCN: involved in, ISS
- APM1: involved in, ISS

negative regulation of GTPase activity (biological process, GO:0034260)
- RCC2 (Protein RCC2): involved in, ISS (has input UniProtKB:P63001; happens during substrate adhesion-dependent cell spreading; has input UniProtKB:P62331; happens during substrate adhesion-dependent cell spreading)

negative regulation of MAP kinase activity (biological process, GO:0043407)
- APM1: involved in, ISS

negative regulation of Ras protein signal transduction (biological process, GO:0046580)
- FBP1: involved in, ISS

negative regulation of Rho protein signal transduction (biological process, GO:0035024)
- FLCN: involved in, ISS

negative regulation of T cell activation via T cell receptor contact with antigen bound to MHC molecule on antigen presenting cell (biological process, GO:2001189)
- LILRB1: involved in, ISS

negative regulation of T cell mediated cytotoxicity (biological process, GO:0001915)
- NKG2A: involved in, ISS
- LILRB1: involved in, ISS
- KLRD1: involved in, ISS

negative regulation of T cell migration (biological process, GO:2000405)
- APOD: involved in, ISS

negative regulation of T cell proliferation (biological process, GO:0042130)
- drb1: involved in, ISS
- LILRB1: involved in, ISS

negative regulation of T cell receptor signaling pathway (biological process, GO:0050860)
- THY1: involved in, ISS

negative regulation of TOR signaling (biological process, GO:0032007)
- FLCN: involved in, ISS
- FNIP1: involved in, ISS

negative regulation of Wnt protein secretion (biological process, GO:0061358)
- OPRM1: involved in, ISS

negative regulation of actin filament severing (biological process, GO:1903919)
- MYH9: involved in, ISS (has input UniProtKB:P13020)

negative regulation of activation-induced cell death of T cells (biological process, GO:0070236)
- FADD: involved in, ISS

negative regulation of activin receptor signaling pathway (biological process, GO:0032926)
- MAGI2: involved in, ISS

negative regulation of adenylate cyclase-activating G protein-coupled receptor signaling pathway (biological process, GO:0106072)
- ASIP: involved in, ISS
- PDE2A3: involved in, ISS

negative regulation of alpha-beta T cell activation (biological process, GO:0046636)
- LILRB1: involved in, ISS

negative regulation of amyloid fibril formation (biological process, GO:1905907)
- APOE: involved in, ISS

negative regulation of angiogenesis (biological process, GO:0016525)
- SULF1: involved in, ISS
- PML: involved in, ISS
- STAT1: involved in, ISS

negative regulation of apoptotic process (biological process, GO:0043066)
- TFAP2B: involved in, ISS; acts upstream of negative effect, ISS
- AHI1: involved in, ISS
- MED1: involved in, ISS
- SOX9: involved in, ISS
- DSTYK: involved in, ISS
- HPN: involved in, ISS
- ANG: involved in, ISS
- HMGA2: involved in, ISS
- MYC: involved in, ISS

negative regulation of appetite (biological process, GO:0032099)
- LEP: involved in, ISS

negative regulation of appetite by leptin-mediated signaling pathway (biological process, GO:0038108)
- LEP: involved in, ISS

negative regulation of autophagy (biological process, GO:0010507)
- LEPR: involved in, ISS
- LEP: involved in, ISS

negative regulation of axonogenesis (biological process, GO:0050771)
- THY1: involved in, ISS
- LRP4: involved in, ISS

negative regulation of biomineral tissue development (biological process, GO:0070168)
- SOX9: involved in, ISS
- GAS6: involved in, ISS

negative regulation of blood pressure (biological process, GO:0045776)
- APM1: involved in, ISS

negative regulation of blood vessel endothelial cell migration (biological process, GO:0043537)
- TGFB1: involved in, ISS

negative regulation of bone development (biological process, GO:1903011)
- BGLAP: involved in, ISS

negative regulation of bone resorption (biological process, GO:0045779)
- KISS1: involved in, ISS

negative regulation of branching involved in ureteric bud morphogenesis (biological process, GO:0090191)
- OMA1: involved in, ISS

negative regulation of calcium ion transport (biological process, GO:0051926)
- LILRB1: involved in, ISS

negative regulation of canonical NF-kappaB signal transduction (biological process, GO:0043124)
- ESR1: involved in, ISS
- STAT1: involved in, ISS
- APM1: involved in, ISS

negative regulation of canonical Wnt signaling pathway (biological process, GO:0090090)
- SOX9: involved in, ISS
- SFRP4: involved in, ISS

negative regulation of cardiac muscle cell apoptotic process (biological process, GO:0010667)
- ADRB2: involved in, ISS

negative regulation of catalytic activity (biological process, GO:0043086)
- TIMP1: involved in, ISS

negative regulation of cell adhesion (biological process, GO:0007162)
- DEFB118: involved in, ISS

negative regulation of cell cycle (biological process, GO:0045786)
- TGFB1: involved in, ISS
- LILRB1: involved in, ISS
- HPGD: involved in, ISS

negative regulation of cell division (biological process, GO:0051782)
- MYC: involved in, ISS

negative regulation of cell growth (biological process, GO:0030308)
- TGFB1: involved in, ISS
- HYAL1: involved in, ISS
- TGFB2: involved in, ISS
- FBP1: involved in, ISS
- PML: involved in, ISS
- HYAL2: involved in, ISS
- TP53: involved in, ISS

negative regulation of cell migration (biological process, GO:0030336)
- SULF1: involved in, ISS
- DPYSL3: involved in, ISS
- MAGI2: involved in, ISS
- DPEP1: involved in, ISS
- THY1: involved in, ISS
- APM1: involved in, ISS

negative regulation of cell motility (biological process, GO:2000146)
- OMA1: involved in, ISS

negative regulation of cell population proliferation (biological process, GO:0008285)
- TFAP2B: involved in, ISS
- TGFB1: involved in, ISS
- TGFB3: involved in, ISS
- MAGI2: involved in, ISS
- TGFB2: involved in, ISS
- GPER1: involved in, ISS
- ADGRG1: involved in, ISS

negative regulation of cell proliferation involved in kidney development (biological process, GO:1901723)
- FLCN: involved in, ISS

negative regulation of cell-cell adhesion mediated by cadherin (biological process, GO:2000048)
- TGFB1: involved in, ISS

negative regulation of cell-substrate adhesion (biological process, GO:0010812)
- SPOCK1: involved in, ISS

negative regulation of chondrocyte differentiation (biological process, GO:0032331)
- SOX9: involved in, ISS

negative regulation of chondrocyte proliferation (biological process, GO:1902731)
- BMPR1B: involved in, ISS

negative regulation of coagulation (biological process, GO:0050819)
- PROC: involved in, ISS

negative regulation of cytokine production (biological process, GO:0001818)
- PPP1R11: involved in, ISS

negative regulation of cytokine production involved in immune response (biological process, GO:0002719)
- IL10: involved in, ISS
- LILRB1: involved in, ISS

negative regulation of cytokine production involved in inflammatory response (biological process, GO:1900016)
- APOD: involved in, ISS
- CHRNA7: involved in, ISS

negative regulation of cytosolic calcium ion concentration (biological process, GO:0051481)
- OPRM1: involved in, ISS

negative regulation of dendritic cell apoptotic process (biological process, GO:2000669)
- LILRB1: involved in, ISS
- GAS6: involved in, ISS

negative regulation of dendritic cell differentiation (biological process, GO:2001199)
- LILRB1: involved in, ISS

negative regulation of double-strand break repair via nonhomologous end joining (biological process, GO:2001033)
- HMGA2: involved in, ISS

negative regulation of endocytosis (biological process, GO:0045806)
- LILRB1: involved in, ISS

negative regulation of endopeptidase activity (biological process, GO:0010951)
- TIMP1: involved in, ISS

negative regulation of endothelial cell apoptotic process (biological process, GO:2000352)
- GAS6: involved in, ISS
- RAMP2: involved in, ISS

negative regulation of endothelial cell proliferation (biological process, GO:0001937)
- SULF1: involved in, ISS
- STAT1: involved in, ISS

negative regulation of eosinophil extravasation (biological process, GO:2000420)
- PTGER4: involved in, ISS

negative regulation of epithelial cell migration (biological process, GO:0010633)
- OMA1: involved in, ISS

negative regulation of epithelial cell proliferation (biological process, GO:0050680)
- TGFB1: involved in, ISS
- TGFB2: involved in, ISS
- SOX9: involved in, ISS
- HPN: involved in, ISS
- MTSS1: involved in, ISS
- NKX3-1: involved in, ISS

negative regulation of epithelial cell proliferation involved in prostate gland development (biological process, GO:0060770)
- NKX3-1: involved in, ISS

negative regulation of epithelial to mesenchymal transition (biological process, GO:0010719)
- HPN: involved in, ISS

negative regulation of extrinsic apoptotic signaling pathway (biological process, GO:2001237)
- AR: acts upstream of, ISS

negative regulation of extrinsic apoptotic signaling pathway in absence of ligand (biological process, GO:2001240)
- 6-16: involved in, ISS

negative regulation of fat cell differentiation (biological process, GO:0045599)
- TGFB1: involved in, ISS
- GPER1: involved in, ISS
- APM1: involved in, ISS

negative regulation of fatty acid biosynthetic process (biological process, GO:0045717)
- BRCA1: involved in, ISS

negative regulation of fatty acid oxidation (biological process, GO:0046322)
- SOX9: involved in, ISS

negative regulation of ferroptosis (biological process, GO:0110076)
- ADGRG1: involved in, ISS
- GSTP1: involved in, ISS

negative regulation of fibroblast apoptotic process (biological process, GO:2000270)
- GAS6: involved in, ISS

negative regulation of fibroblast growth factor receptor signaling pathway (biological process, GO:0040037)
- SULF1: involved in, ISS

negative regulation of fibroblast migration (biological process, GO:0010764)
- HYAL2: involved in, ISS

negative regulation of focal adhesion assembly (biological process, GO:0051895)
- RCC2: involved in, ISS
- APOD: involved in, ISS

negative regulation of gene expression (biological process, GO:0010629)
- TGFB1: involved in, ISS
- GPER1: involved in, ISS
- MSX1: acts upstream of, ISS
- CCL3: involved in, ISS
- CD34: involved in, ISS
- HMGB2: involved in, ISS

negative regulation of gluconeogenesis (biological process, GO:0045721)
- APM1: involved in, ISS

negative regulation of glycolytic process (biological process, GO:0045820)
- FBP1: involved in, ISS

negative regulation of granulocyte differentiation (biological process, GO:0030853)
- APM1: involved in, ISS

negative regulation of growth (biological process, GO:0045926)
- MT1E: involved in, ISS
- MT1G: involved in, ISS

negative regulation of heterotypic cell-cell adhesion (biological process, GO:0034115)
- APM1: involved in, ISS

negative regulation of hyaluronan biosynthetic process (biological process, GO:1900126)
- TGFB1: involved in, ISS

negative regulation of immune system process (biological process, GO:0002683)
- SOX9: involved in, ISS

negative regulation of inflammatory response (biological process, GO:0050728)
- IL10: involved in, ISS
- GPER1: involved in, ISS
- TYRO3: involved in, ISS
- APM1: involved in, ISS
- PTGER4: involved in, ISS
- PROC: involved in, ISS
- PTGIS: involved in, ISS

negative regulation of innate immune response (biological process, GO:0045824)
- TYRO3: involved in, ISS

negative regulation of insulin-like growth factor receptor signaling pathway (biological process, GO:0043569)
- NKX3-1: involved in, ISS

negative regulation of integrin activation (biological process, GO:0033624)
- PTGER4: involved in, ISS

negative regulation of interferon-beta production (biological process, GO:0032688)
- LILRB1: involved in, ISS

negative regulation of interleukin-1 production (biological process, GO:0032692)
- GAS6: involved in, ISS

negative regulation of interleukin-10 production (biological process, GO:0032693)
- LILRB1: involved in, ISS

negative regulation of interleukin-12 production (biological process, GO:0032695)
- LILRB1: involved in, ISS

negative regulation of interleukin-2 production (biological process, GO:0032703)
- CD34: involved in, ISS

negative regulation of interleukin-6 production (biological process, GO:0032715)
- IL10: involved in, ISS
- GAS6: involved in, ISS

negative regulation of intracellular steroid hormone receptor signaling pathway (biological process, GO:0033144)
- NR0B1: involved in, ISS

negative regulation of keratinocyte proliferation (biological process, GO:0010839)
- MED1: involved in, ISS

negative regulation of leukocyte activation (biological process, GO:0002695)
- GPER1: involved in, ISS

negative regulation of lipid biosynthetic process (biological process, GO:0051055)
- GPER1: involved in, ISS

negative regulation of lipopolysaccharide-mediated signaling pathway (biological process, GO:0031665)
- DEFB118: involved in, ISS
- NFKBIL1: involved in, ISS

negative regulation of lipoprotein lipid oxidation (biological process, GO:0060588)
- APOD: involved in, ISS

negative regulation of macroautophagy (biological process, GO:0016242)
- EGFR: involved in, ISS

negative regulation of macrophage cytokine production (biological process, GO:0010936)
- TGFB1: involved in, ISS
- TGFB3: involved in, ISS
- TGFB2: involved in, ISS

negative regulation of macrophage derived foam cell differentiation (biological process, GO:0010745)
- APM1: involved in, ISS

negative regulation of macrophage differentiation (biological process, GO:0045650)
- APM1: involved in, ISS

negative regulation of mammary gland epithelial cell proliferation (biological process, GO:0033600)
- KIR1D: involved in, ISS
